coronary artery disease, autosomal dominant, 1
Homo sapiens, GenCC gene-disease validity submissions

Identifier: MONDO:0012011

Genes (1):
- MEF2A (myocyte enhancer factor 2A): limited (autosomal dominant, PanelApp Australia)
